Organism: Mus musculus
Source: Enrichr library MGI Mammalian Phenotype Level 4 2024
Set type: genes associated with a phenotype
Resource: http://www.informatics.jax.org/

Genes (50):
Aff3, Agpat2, Ambn, Amelx, Bcl11b, Chuk, Dlx5, Eda, Edar, Edaradd, Enam, Evc, Exoc3l2, Fam20a, Fgf10, Fgf9, Gas1, Gja1, Grem2, Hsp90aa1, Ibsp, Ide, Idua, Ift27, Irf6,
Itga11, Jmjd4, Lamc2, Lmna, Lrp4, Ltbp1, Mitf, Mmp14, MORC2, Mtf2, Ostm1, Postn, Rpgrip1l, Runx2, Satb2, Setd5, Slc25a21, Sp6, Spry4, Tchp, Tcirg1, Tgfb1, Wnt10a, Zic5, Zmpste24

Gene set: Abnormal Incisor Morphology MP:0005358
